# mitotic chromosome movement towards spindle pole

Organism: Homo sapiens
Source: Gene Ontology annotations
Aspect: biological process
Evidence codes: IBA biological aspect of ancestor; IDA direct assay; IEA electronic annotation; IMP mutant phenotype; NAS non-traceable author statement; TAS traceable author statement

The cell cycle process in which the directed movement of chromosomes from the center of the spindle towards the spindle poles occurs. This mediates by the shortening of microtubules attached to the chromosomes, during mitosis.

Genes annotated directly (6):
- KIF18B (kinesin family member 18B): involved in, IBA
- KIF18A (kinesin family member 18A): involved in, IBA
- KPNB1 (karyopherin subunit beta 1): involved in, IMP PMID:23783028
- DLGAP5 (DLG associated protein 5): involved in, NAS PMID:12527899
- KATNB1 (katanin regulatory subunit B1): involved in, IEA
- CENPE (centromere protein E): involved in, TAS PMID:1406971; IDA PMID:25908662

Identifier: GO:0007079
Synonyms: chromosome migration to spindle pole during mitosis; chromosome movement towards spindle pole during mitosis; mitotic chromosome movement to spindle pole; mitotic sister chromosome movement towards spindle pole; sister chromosome movement towards spindle pole during mitosis
Parent terms: is a chromosome movement towards spindle pole; is a mitotic cell cycle process; part of mitotic sister chromatid segregation
